CDC5L (cell division cycle 5 like)
Homo sapiens, ChEA3 tissue library, fibroblast

Content: genes co-expressed with the factor in samples of this tissue

Co-expressed genes (300):
NDUFS7, BLTP3A, TMEM107, TAF1D, H4C16, H2AC12, HES7, H2BC7, CSKMT, H4C2, DBP, H4C5, SIAE, SCAND3, ZNF638, OSBPL10, H2AC15, H2BC11, H2BC3, SHF, H2BC15, H4C8, H4C13, H4C9, H4C11,
ZFR2, H4C1, TTI2, RABGGTB, DPP9, KCNMB4, NOP56, ARGFXP1, CD6, ANKRD30B, H2BC12L, U91328.2, GTF2IRD2, H2AC21, H2AC4, YEATS2, H2BC17, TSPAN10, SAMD13, ZNF75A, MARCKSL1P2, ZNF3, EIF4A2, H2AC8, ZNF781,
H2AC7, H3C13, SNHG32, BRAT1, NPHP1, WDR31, NCKAP1L, S1PR3, H3C12, H2BC10, CCL16, ST8SIA1, TMEM120B, ARGFX, ODAD1, AC098614.2, RTCA, ISCA1, ACSF2, H4C15, EFCAB12, ATG16L2, BRIX1, H2BC18, DACT3,
RP11-628J14.1, RANBP1, AC004386.4, OPRK1, ATP5PD, XYLT2, OR51E2, FKRP, C19orf48P, CHAF1B, E2F3P2, MATCAP2, MAGED4, DNAL1, H2AC19, GPR137C, DDX19A, LILRA5, H2BC8, H2BC9, LGR6, SULT1C2, GNL3, GCM1, DDX25,
WDR74, H3C10, PTCH2, PPIAL4G, NUGGC, H3C3, TUBD1, HS3ST2, GNPTAB, PCDHGB8P, H2AC11, H2BC4, HINT3, ADRB1, LNX2, MICA, H3C15, H3C14, MSX1, GSTO2, CELF5, RP1-34B20.21, MIR9-1HG, RAB37, ZSCAN5A,
H2AC25, FSD2, ZGLP1, ZNF66, H2BC26, EPHA3, H3C2, H4C14, HNF1B, RTL1, SLC24A4, RP11-701H24.9, SLC16A10, CD3G, POU2F3, OAZ3, H3C8, IL1RAPL1, TEDDM1, C12orf57, GPR4, SLC28A2, RBMX, KLHL2, H3C11,
NOVA1, MS4A2, SERAC1, MIGA1, H2AC16, ZNF835, ATP8A2, H3C1, NDUFB1, ZNF277, H2BC5, VPS50, ZNF354B, PRMT7, C20orf144, SLC25A48, ALG14, PGPEP1, PLEKHJ1, PPIE, MAPKBP1, PLCD4, CCDC24, RP1-62D2.4, LAIR1,
CTD-2369P2.10, AMT, GRIA4, KIAA0586, ELOA3BP, SPIB, PAX6, CELF4, ZNF623, H4C6, H2BC27P, FAM110D, ADAMTS18, FBXO48, SLC1A6, ANKRD62, AC008686.1, ZNF688, INMT, FKBP9P1, AKIP1, NPAP1P3, RPS3AP46, SCLY, H2AC6,
MAP3K11, GPR35, SEC22A, CDKL1, AC111200.2, ANKRD13D, LMO3, SFI1, H2AC2P, NPM1P14, HMOX2, PHB2, HEMK1, ZSWIM1, FOXR2, ZSCAN31, KIN, RPL7L1, CTD-3020H12.3, H3P4, DAGLB, FOXB1, ETV3, ZNF500, RP11-350G24.2,
ICA1L, H3C7, DAND5, CTD-2583A14.10, NDRG3, AZU1, NFATC3, DAW1, RPL32, FANCD2, NOVA2, PTCH1, LASP1NB, ADPRHL1, H4C4, CCAR1, BPNT1, TBR1, ZNF556, GTF3C5, NIFKP4, AC002429.5, SUZ12P1, SRGAP2B, SKP2,
PPP4R3B, H2AC17, SLC5A5, MPZL3, ADGRF1, RPL21, ZNF284, PPIL6, PFAS, NEK4, H2BC6, MAPK9, USF1, GLRX5, NOP58, ADCY9, RND1, SATB2, PCDHGB6, ANKS4B, RPL23A, SETP5, RHD, NKAP, NEK8,
NOX5, SYT12, CTD-2062F14.2, CABYRP1, RIMBP3B, OR52D1, MTHFD2P1, NGRN, SYAP1, PEX26, AQR, HOOK2, CCNDBP1, ZBTB25, ZNF382, OR4F28P, ELAPOR1, SGO1, ACOXL, ZNF285, ELAVL3, PGBD4, ABC7-42418200C9.1, FMR1, DPP6
